Phenotype: abnormal spinal cord central canal morphology
Species: Mus musculus
Database: Mouse Genome Informatics, Mammalian Phenotype annotations of single-gene genotypes
Description: any structural anomaly of the ependyma-lined lumen of the spinal cord that is filled with cerebrospinal fluid; it is patent with the ventricular system of the brain and frequently becomes occluded in aging adults
Identifier: MP:0009688
Parent terms: is a abnormal spinal cord morphology

Genes whose perturbation gives this phenotype (8):
- Cited2 (Cbp/p300-interacting transactivator, with Glu/Asp-rich carboxy-terminal domain, 2): Cited2<tm1Ycy>/Cited2<tm1Ycy> PMID:12149478
- Napa (N-ethylmaleimide sensitive fusion protein attachment protein alpha): Napa<hyh>/Napa<hyh> PMID:9600211
- Ntn1 (netrin 1): Ntn1<tm1.2Tek>/Ntn1<tm1.2Tek> PMID:26257176
- Psph (phosphoserine phosphatase): Psph<tm1a(EUCOMM)Hmgu>/Psph<tm1a(EUCOMM)Hmgu>
- Rab23 (RAB23, member RAS oncogene family): Rab23<opb>/Rab23<opb> PMID:7720556
- Rala (Ras like proto-oncogene A): Rala<tm1a(EUCOMM)Wtsi>/Rala<tm1a(EUCOMM)Wtsi>
- Trp53bp2 (transformation related protein 53 binding protein 2): Trp53bp2<tm1Xlu>/Trp53bp2<tm1Xlu> PMID:27447114; Trp53bp2<tm1Xlu>/Trp53bp2<+> PMID:27447114
- Vit (vitrin): Vit<tm1Koth>/Vit<tm1Koth> PMID:25331329
